Organism: Homo sapiens
Source: miEAA, NPInter mature

microRNAs (38):
- hsa-miR-127-3p
- hsa-miR-200a-3p
- hsa-miR-1297
- hsa-miR-143-3p
- hsa-miR-302a-3p
- hsa-miR-1292-5p
- hsa-miR-554
- hsa-miR-200b-3p
- hsa-miR-7-2-3p
- hsa-miR-493-5p
- hsa-miR-203a-3p
- hsa-miR-450b-3p
- hsa-miR-1305
- hsa-miR-148b-3p
- hsa-miR-32-3p
- hsa-miR-374b-3p
- hsa-miR-410-3p
- hsa-miR-26a-2-3p
- hsa-miR-421
- hsa-miR-106b-3p
- hsa-miR-325
- hsa-miR-29a-3p
- hsa-miR-1915-3p
- hsa-miR-641
- hsa-miR-30c-2-3p
- hsa-miR-30c-1-3p
- hsa-miR-26b-3p
- hsa-miR-4274
- hsa-miR-4271
- hsa-miR-138-2-3p
- hsa-miR-92a-2-5p
- hsa-miR-181a-2-3p
- hsa-miR-330-3p
- hsa-miR-628-3p
- hsa-miR-2054
- hsa-miR-449c-3p
- hsa-miR-498-5p
- hsa-miR-1290

microRNA set: FLRT2
